Transcription factor: HMG20A (high mobility group 20A)
Species: Homo sapiens
Database: ChEA3, ARCHS4 co-expression library
Content: the 300 genes whose expression follows the factor's most closely across public RNA-seq samples

Co-expressed genes (300):
LRCH1, HNRNPA1, HNRNPC, SLC7A6OS, TUBB, NONO, XRCC5, LDHB, TRAPPC6B, CBX5, CSE1L, NUDT21, MSH2, EIF3L, NREP, IPO5, ATXN7L3B, YWHAQ, CCT4, SUPT16H, CXADR, PARP1, PPP2R1A, NUP93, PAICS,
ATXN10, FIG4, MORF4L1, ADD2, SINHCAF, ATP5F1A, HDAC2, PAPOLG, MLLT11, PHC1, LTBR, KDM5B, XRCC6, FNBP1L, SRP9, MAGED2, CAPRIN1, USP11, RTN3, CCT8, FDFT1, BRI3, MSH6, ATP5F1B, CCT7,
MAGED1, HACD3, CRMP1, PAPSS1, BUB1B, CCT2, G3BP1, HSP90AB1, XPO1, PFN2, RPL22P18, TPGS2, PJA1, POLI, EEF1G, FUBP1, BEND4, SLC16A1, SALL2, IGF2BP1, MYH10, GDI2, MVP, IMPDH2, PHF6,
S100A11, TRO, SPIN1, MCM3, BRD3, ILF2, RPRD1A, APEX1, KDM1A, ATAT1, EEF1A1, CCNG1, RFX7, EIF4G2, MACROH2A2, ARHGAP19, TAF10, SAE1, ST13, CDCA7L, DHX15, OLA1, PTGES3, G3BP2, NAE1,
TRIM71, MATR3, TSN, HNRNPK, TIGD7, NPM1, CNTNAP2, NDC1, ZFPL1, ANXA11, SNRPN, DHX9, RPL3, TP53BP1, LRP10, CKAP5, LANCL1, CEBPB, LRRC40, CDC7, TCP1, SLC39A10, MTF2, ANKRD46, RPL4,
ANAPC1, CPSF3, BORA, WASF1, MORF4L2, PSIP1, NUP205, ZNF138, FXYD6, DAZL, LRPPRC, LIN28A, SMARCE1, RBM12, PRMT5, ZNF512, FANCI, ATP6V0C, GTF2I, NCBP2, IDH1, ZNF286A, HMGCR, CCT3, MAGED4B,
CD151, USP22, WDHD1, MARS2, PPDPF, TUBA1A, BUB1, SEPTIN2, RPLP0, TIA1, MARCHF6, API5, SF3A3, USP10, ZKSCAN8, PPIL1, GSTA4, IGF2BP3, EFHD2, WDR75, SMARCAD1, CRKL, PPAT, CPSF6, NIPSNAP1,
ORC2, CIB1, STARD7, ZNF300, OAZ1, HSPB3, QSER1, ADGRL2, MAGED4, NR6A1, NUDT11, TUB, AASDHPPT, CEP170, GART, ZNF541, FOSL2, RBBP4, SMARCC1, HLTF, ORC3, CNOT1, PAFAH1B2, SERBP1, UBA2,
SBNO1, HSPD1, LARS1, GTF3C3, SEPHS1, PARP2, VRTN, BCL3, ZNF618, ATAD1, CLNS1A, TMBIM1, KLHL23, ELOVL6, EPN1, RBFOX2, SMC3, SET, CAND1, HNRNPDL, SSBP2, VN1R87P, ADH5, RCC2, VPS35,
EXOC5, CBX2, ZNF146, NUP160, PSAT1, SBNO2, TAF7, CDH2, NASP, ATP6V0E1, SNX4, UNG, BTF3L4, CPSF2, DNMT3B, MRFAP1L1, TRIM8, FAM117B, ATP11C, ACTG1, VBP1, HSF2, L1TD1, CTSA, ABCD2,
CSNK2A1, TUBB2B, HSDL1, SQLE, KLHL7, IARS1, EIF3M, SOX11, SLC7A3, PPIP5K2, XPO5, TUBA1B, AASS, VDR, BLCAP, ROBO1, EIF4B, NDUFB4P1, NUP133, LRRN1, HMGN1, WSB1, LRRFIP1, BCAT1, SQOR,
PLP2, ZBTB7B, NAP1L3, TERF1, LRP6, SUMO2, CDCA7, METRNL, JPT1, TET1, CYBA, PKIA, TMC4, AGPAT5, CCDC117, NFIC, FTH1, NUP107, DPYSL5, ABCE1, TNPO3, SEMA6A, RTN1, G2E3, CAPNS1
